Organism: Homo sapiens
Source: Alliance of Genome Resources disease annotations
Evidence codes: IAGP association of genotype and phenotype; IEA electronic annotation

Associated genes (1):
- CRX (cone-rod homeobox): implicated via orthology, IEA based on Crx (Mmu) | implicated, IAGP PMID:9537410; IAGP

Disease: Leber congenital amaurosis 7
A Leber congenital amaurosis that has material basis in mutation in the CRX gene on chromosome 19q13.
Identifier: DOID:0110333
Synonyms: LCA7
Parent terms: is a monogenic disease; is a Leber congenital amaurosis
